POGLUT3 (Homo sapiens): relations recorded in curated interaction databases

POGLUT3 interacts with ABHD10 (BioGRID) [PMID 31536960]; ACSF2 (BioGRID) [PMID 31536960]; ACTB (BioGRID) [PMID 31536960]; AKAP1 (BioGRID) [PMID 34079125]; ALDH7A1 (BioGRID) [PMID 31536960]; ANXA5 (BioGRID) [PMID 31536960]; BCAR1 (BioGRID) [PMID 33001583]; BMP1 (IntAct/BioGRID) [PMID 28514442, 33961781]; C1QTNF7 (BioGRID) [PMID 33961781]; CALR3 (BioGRID) [PMID 31056421, 34079125]; CALU (BioGRID) [PMID 34079125]; CANX (BioGRID) [PMID 35271311]; CBLN4 (BioGRID) [PMID 33961781]; CCS (BioGRID) [PMID 31536960]; CFTR (IntAct) [PMID 35156780]; COA7 (BioGRID) [PMID 31536960]; CRIPTO (BioGRID) [PMID 33961781]; CTSD (BioGRID) [PMID 31536960]; CTSS (BioGRID) [PMID 34709727]; CYB5A (BioGRID) [PMID 31536960]; DECR1 (BioGRID) [PMID 31536960]; DNAJC3 (BioGRID) [PMID 33957083]; DPP4 (BioGRID) [PMID 34709727]; ENPP7 (BioGRID) [PMID 33961781]; EPHA10 (IntAct/BioGRID) [PMID 35384245].
POGLUT3 interacts with ETHE1 (BioGRID) [PMID 31536960]; FBXO2 (BioGRID) [PMID 33961781]; FBXO6 (BioGRID) [PMID 22268729, 26186194, 32409323, 33961781]; FDX2 (BioGRID) [PMID 31536960]; GRHPR (BioGRID) [PMID 31536960]; GSTO1 (BioGRID) [PMID 31536960]; GSTP1 (BioGRID) [PMID 31536960]; HSPA5 (BioGRID) [PMID 33961781]; LILRA5 (BioGRID) [PMID 33961781]; LLCFC1 (BioGRID) [PMID 33961781]; LRRC59 (BioGRID) [PMID 34079125]; MFAP4 (BioGRID) [PMID 33961781]; NAAA (BioGRID) [PMID 33961781]; NAXE (BioGRID) [PMID 31536960]; NIT2 (BioGRID) [PMID 31536960]; OGT (BioGRID) [PMID 32994395]; PDGFRA (BioGRID) [PMID 33961781]; PDIA4 (BioGRID) [PMID 34079125]; PMPCA (BioGRID) [PMID 31536960]; PMPCB (BioGRID) [PMID 31536960]; PPA1 (BioGRID) [PMID 31536960]; PRG2 (BioGRID) [PMID 33961781]; PRSS50 (BioGRID) [PMID 33961781]; SCGB2A2 (BioGRID) [PMID 33961781]; SEC61B (BioGRID) [PMID 34079125].
POGLUT3 interacts with SLCO1A2 (BioGRID) [PMID 28514442, 33961781]; SNX27 (BioGRID) [PMID 34315543]; SOD1 (BioGRID) [PMID 31536960]; SOD2 (BioGRID) [PMID 31536960]; SP6 (BioGRID) [PMID 33961781]; ST8SIA5 (BioGRID) [PMID 33961781]; SUCLA2 (BioGRID) [PMID 31536960]; SUCLG1 (BioGRID) [PMID 31536960]; SUCLG2 (BioGRID) [PMID 31536960]; SUSD4 (BioGRID) [PMID 26186194]; SYNE3 (BioGRID) [PMID 34079125]; TCTN1 (IntAct/BioGRID) [PMID 26638075]; TMEM106B (BioGRID) [PMID 33545068]; TMEM25 (BioGRID) [PMID 33961781]; TP53 (BioGRID) [PMID 32807901]; TPI1 (BioGRID) [PMID 31536960]; TRIM67 (BioGRID) [PMID 36215168]; TUFM (IntAct/BioGRID) [PMID 30021884]; VAPA (BioGRID) [PMID 34079125]; VWA1 (IntAct/BioGRID) [PMID 28514442]; ZRANB1 (BioGRID) [PMID 35944360].